# regulation of developmental growth

Organism: Mus musculus
Source: miEAA, miRPathDB GO Biological process mature

microRNAs (2):
mmu-miR-27a-5p, mmu-miR-3062-5p
